Portunus pelagicus: curated Gene Ontology annotations
Source: UniProt-GOA
Evidence codes: IEP expression pattern; ISS sequence or structural similarity

protein homodimerization activity (molecular function, GO:0042803)
- M1H607 (Tropomyosin Por p 1.0101): enables, ISS

locomotion (biological process, GO:0040011)
- M1H607: involved in, ISS

muscle system process (biological process, GO:0003012)
- M1H607: involved in, IEP PMID:23840718; involved in, IEP PMID:23018510

regulation of muscle contraction (biological process, GO:0006937)
- M1H607: involved in, ISS
